Gene set: Wnt signaling pathway (GO:0016055)
Species: Drosophila melanogaster
Database: FlyEnrichr library GO Biological Process 2018
Set type: genes annotated to a Gene Ontology biological process

Genes (34):
arm arr CG12147 CG2577 CG7094 CG9962 CkIalpha dnt drl Drl-2 dsh fz fz2 fz3 fz4 Galphao lgs nej osa otk otk2 pan por pygo sfl
smo tsh wg Wnt10 Wnt2 Wnt4 Wnt5 Wnt6 wntD
